NR1H4 (nuclear receptor subfamily 1 group H member 4)
Homo sapiens, ChEA3 tissue library, brain

Content: genes co-expressed with the factor in samples of this tissue

Co-expressed genes (300):
NIPA2P1, CH17-128G5.1, RPL17P35, CTB-20D2.1, XXBAC-B562F10.12, RP11-497J7.2, EIF3IP1, TRBV29-1, TRBV29OR9-2, OR8G2P, CTB-10G5.1, RP11-146E13.5, CTD-2616J11.11, PRYP3, C8G, MAP7D1, AC023271.1, HSPE1P19, DHRS7C, CTC-459F4.6, KRT83, FGL1, RP11-274B21.12, RPS21P8, PI15,
TPT1P10, KIF18BP1, HCG4B, CANX, SEMA3E, IL13, TRIM43B, AC114812.10, CER1, BEST3, GLRA4, INHBC, ZNF816, COX7A2, CHRND, TEX14, RASA4DP, RALGAPA1P1, CASP5, IQCN, RP11-278J20.2, TRDV2, MYRFL, CRB1, RP11-731D1.1,
RP11-696L21.2, TMIGD3, FAT1, KRT18P14, OTOL1, DPEP3, TMEM59, METTL21C, MOXD1, ZMYND15, RP3-369A17.6, CLPSL1, VGLL3, AC006994.1, RBMXP4, ANKRD26P1, USP17L22, WNT8A, AC013461.1, DAZL, HSD11B1, CTD-2026G22.1, CTC-503J8.2, CD177P1, RP1-66C13.4,
DNTT, TRPC5OS, RP11-426L16.10, RP11-1198D22.1, GJA6P, NANOGP5, CATSPER1, HSFY2, UBE2V2P3, ACTR6, PNLDC1, IGBP1P1, H2BC3, H3C13, A2M, RP11-140L24.3, ANKDD1B, ALDH3A1, BATF, HMGB1P27, TYROBP, PGPEP1, LY75-CD302, LILRA1, PARVG,
GJB5, SAXO4, AC005838.2, RP11-342F21.1, ASS1P1, HSFY1, SLC17A8, NPY2R, ALK, DNAJC14, LIFR, FASTKD1, TRAJ32, BEX1, RAP1A, TRIM64EP, METAP1D, PANX1, RP11-235D19.4, CCL20, MRPS21P3, CSMD1, PPP1R36, QKI, EIF4EP5,
SLC24A3, FGF20, ITGB7, CT55, VDAC1P6, SYTL5, CCR1, RP11-10L12.1, RAB31, CD96, H3C15, H3C14, H3C2, TRPV5, RP11-144O23.8, CLC, H2AC19, MS4A5, FAAHP1, RP11-365O16.5, CST6, BHMT, PKD2L1, CCNP, GET3,
NOSTRIN, RNF180, AC027612.3, SH3BP4, CDK6, PPM1J, LAMC1, RP11-330H6.5, RP11-343C2.11, CIR1P2, AC136352.3, PPIAP2, FUBP3, MAD1L1, ABTB2, AC008065.1, H3C1, SOX4, H4C1, SRI, MBTPS2, ZNF146, PSAP, CHURC1-FNTB, PROM1,
KLHL41, LILRB3, PYDC1, H4C2, H4C14, NELFCD, COTL1, RP11-810P12.1, RP11-252I14.1, YWHAB, PREX1, MEPE, OR8T1P, AC084219.2, GPBP1, TUBB8P8, TENM3, LY86, ETFDH, HHEX, MYO18B, PARP4, SNCG, ACP5, DKK3,
CCDC47, ZNF479, S100A9, C1orf87, ETV4, NES, ZMAT2, CES5A, ZNF85, CALCRL, SLC26A9, SALL3, AC114812.9, SLC39A12, SH3PXD2B, ZNF287, RPL7AP6, PTX3, CD81, H2AC8, MRC2, VIT, NUCKS1, DYNLT2, COL4A1,
RP1-34B20.21, USP11, CRHBP, CORO1C, MTA2, H2AC16, TEAD1, CTNNB1, IL1A, FAM13C, NDUFV2, FABP7, CNPY1, EFCC1, PTP4A3, RP1-161N10.1, H3C8, H2BC11, MLLT10P1, ZXDA, H4C11, ABCG5, RRM2B, RAB3IP, H3C11,
RP11-50E11.2, RP11-574F21.3, H2AC4, H3C7, AC002985.3, NAALADL1, FCRLA, H4C8, ARPC4-TTLL3, GNAI3, SDC2, HORMAD2, H3C3, PEG10, GS1-259H13.13, CRYZ, HTRA1, RP11-626I20.1, SACS, ADAM9, RBM39, COL4A2, SIPA1L2, LSMEM1, VIM,
ITPRID2, DNAI2, EN2, PRCC, PPIAL4E, SEL1L2, AC002486.3, TVP23CP2, RP1-206D15.5, TFRC, EIF4A1P12, SCAI, ACP6, AC009120.3, PIK3R5, CPNE4, H4C4, SLC22A8, GBX2, PLIN1, H2BC17, IL6, RNF25, WDR49, ZNF436
